Organism: Mus musculus
Source: miEAA, miRWalk GO mature

microRNAs (7):
- mmu-miR-124-3p
- mmu-miR-130a-3p
- mmu-miR-146a-5p
- mmu-miR-15a-5p
- mmu-miR-34a-5p
- mmu-miR-541-5p
- mmu-miR-9-5p

microRNA set: GO0055008 cardiac muscle tissue morphogenesis
